Organism: Bos taurus
Source: Gene Ontology annotations
Aspect: molecular function
Evidence codes: IBA biological aspect of ancestor; IEA electronic annotation

Genes annotated directly (5):
- EFNB2: enables, IEA; IBA
- ANKS1A (ankyrin repeat and sterile alpha motif domain containing 1A): enables, IBA; IEA
- EFNA1: enables, IEA; IBA
- EFNA3: enables, IEA; IBA
- EFNB3: enables, IBA; IEA

Genes annotated directly: enables, IEA (12):
- ABL1 (ABL proto-oncogene 1, non-receptor tyrosine kinase)
- CBL (Cbl proto-oncogene)
- EFNA4
- EFNA5
- EFNB1
- FAM174C (family with sequence similarity 174 member C)
- FYN (FYN proto-oncogene, Src family tyrosine kinase)
- GRB2
- LYN (LYN proto-oncogene, Src family tyrosine kinase)
- NGEF (neuronal guanine nucleotide exchange factor)
- PTPN1 (protein tyrosine phosphatase non-receptor type 1)
- SRC (SRC proto-oncogene, non-receptor tyrosine kinase)

GO term: ephrin receptor binding
Binding to an ephrin receptor.
Identifier: GO:0046875
Synonyms: Eph receptor binding
Parent terms: is a signaling receptor binding
